Set: PMC3721393-bjc2013326x2.xls-Breast Cancer SOX10 Gene Sig-Unnamed 1 SOX10
Species: Homo sapiens
Database: Enrichr library Rummagene transcription factors
Study: PMC3721393
Set type: gene sets mined from supplementary tables of open-access papers
Resource: https://rummagene.com/

Genes (160):
A2M, ACTG2, AIF1L, ANXA8, ANXA8L1, ARHGEF9, ART3, BBOX1, BCL11A, BOC, CAPN6, CDH19, CDH3, CHI3L1, CHODL, CHRM3, CHST3, CLDN8, CMTM5, CMTM7, CNTNAP3, CNTNAP3B, CNTNAP3C, COL9A3, CRABP1,
CRISPLD1, CRYAB, CX3CL1, CYB5R2, CYP39A1, DMD, DSC2, DSC3, DSG3, DST, EDN3, ELF5, EN1, ENTREP1, EPHB1, EPHB3, FABP7, FAM171A1, FAT2, FBXO32, FERMT1, FMO2, FOLH1, FOLH1B, FOLR1,
FOXC1, FRMD3, FZD7, GABRP, GNG7, GPM6B, GPRC5B, HORMAD1, HRCT1, ID4, IFFO2, IL17RD, IRX1, ITGA9, KCNJ16, KCNK5, KCNMB1, KCNN4, KCNQ4, KCTD14, KIT, KLF5, KLHL13, KLK10, KLK5,
KLK6, KLK7, KLK8, KRT14, KRT15, KRT17, KRT5, KRT6A, KRT6B, KRT6C, LAMA1, LGR6, LOXL4, MAML2, MELTF, MFGE8, MIA, MID1, MMP7, MOB3B, MRAP2, MRAS, MYH11, MYLK, NDRG2,
NES, NFIB, NFIX, NRG2, NRTN, OSR1, PADI2, PAK3, PDE1C, PDE9A, PIGR, PIK3C2G, PKP1, PLEKHB1, PLP1, PM20D2, PPM1F, PROM1, PTCHD1, PTN, PTPRZ1, RGMA, ROPN1, ROPN1B, S100A1,
S100B, SAMD5, SCRG1, SERPINB5, SFRP1, SHC4, SLC26A2, SLC27A6, SLC6A14, SOSTDC1, SOX10, SOX6, SOX8, ST3GAL6, ST8SIA1, STAC2, STOX2, SUN2, SYNM, SYT8, TCF7L1, TF, TFCP2L1, TP63, TRIM2,
TRIM29, TTC23, TTYH1, UGT8, VGLL1, VTCN1, WIF1, WWTR1, ZNF462, ZNF521
